Transcription factor: madf-10 (MADF domain-containing protein)
Species: Caenorhabditis elegans
Database: TFLink, small- and large-scale evidence

Targets (417):
ifbp-1, chst-1, vps-37, vig-1, rfc-4, cye-1, unc-85, pde-6, tag-72, bir-1, eef-1B.1, uggt-1, ubc-3, smu-2, rps-27A, mppb-1, aqp-9, arp-11, rpl-23, app-1, rpl-15, scc-2, apb-1, hsp-60, haf-3,
glr-6, cyn-10, reps-1, twk-5, mdl-1, atp-3, rps-23, rpl-5, rab-18, lin-28, pcn-1, gmeb-1, twk-10, nasp-2, mib-1, cyc-2.1, lgc-25, sec-61.B, bag-1, ins-39, ugtp-1, rpl-3, atg-18, set-26, col-71,
lin-7, csb-1, cap-2, vha-13, emb-1, daf-16, lgc-11, mrpl-12, cogc-3, mans-3, eif-3.E, btf-1, pdhk-2, rpl-14, vdac-1, fubl-2, vha-15, lig-4, ubq-2, pqn-21, plrg-1, pcrg-1, eef-1A.1, mpk-2, sgt-1,
frm-10, wip-1, srpa-68, wts-1, mec-6, lin-49, cyn-1, rab-7, larp-1, cox-5B, aipl-1, piit-1, icd-2, rab-1, sms-2, nsf-1, pqn-39, num-1, enpl-1, ech-5, wapl-1, rps-15, ttc-7, rme-4, dpm-3,
set-4, mtm-3, rsp-1, rbc-2, cacn-1, lin-46, gmps-1, hel-1, glit-1, par-2, rps-15A, rbg-3, rpl-23A.2, arid-1, nol-10, knl-3, rnh-2, sec-3, eef-1G, enu-3.1, smc-3, rae-1, eel-1, nas-10, btbd-10,
math-33, mrpl-28, hlh-11, dlc-1, nhr-58, sma-2, rps-19, vps-25, atad-3, dvc-1, asg-2, tent-5, fust-1, lron-10, sqd-1, madf-10, mrps-35, spc-1, rad-54.L2, pbs-3, lin-23, hxk-2, nrde-4, sas-5, cec-1,
ifet-1, fkb-6, dhs-8, imb-1, syx-5, spcs-2, ipla-6, mrps-28, pdi-3, kbp-4, cJTB-like, taf-12, cct-1, htz-1, lin-9, vit-3, usp-39, sor-3, adr-1, eif-3.B, mpz-3, hsr-9, lin-54, chmp-7, mif-4,
cox-6B, erfa-3, fbxa-90, ekl-4, klp-11, cpf-2, cul-4, hpr-9, wrm-1, bmy-1, unc-40, drr-2, frg-1, riok-2, tag-65, pph-4.1, nrde-2, mrpl-40, ubc-9, trap-2, spcs-3, egl-4, npp-6, mcrs-1, mex-1,
efl-1, lev-9, rnf-121, tbc-14, ska-3, hcp-6, ntl-11, serp-1.1, elp-1, trap-3, wdr-23, sre-23, supr-1, spds-1, rpl-22, vps-45, cdk-9, epg-7, sws-1, akap-17A, eat-17, fbxb-85, ima-1, prp-8, cdk-7,
gob-1, prp-19, col-2, let-630, maa-1, nhr-135, set-21, copz-1, dnj-9, iff-2, imp-2, sas-4, rps-28, rpl-18A, rps-3A, spk-1, cpsf-1, ubh-4, srbc-82, syf-2, fip-1, rpl-11.2, rps-12, nduf-2.2, ajm-1,
pde-12, cyn-4, SRP54, mig-5, epn-1, npp-7, swsn-3, malt-1, tag-267, ddp-1, dpy-23, ahsa-1, set-2, eor-2, ccz-1, snx-13, fbxb-58, cct-7, ssup-72, edc-4, attf-2, sdc-2, cdc-48.1, pbrm-1, aco-2,
vps-60, rpl-7A, wve-1, ari-1.4, zfp-1, vpr-1, cct-8, gsa-1, nfki-1, spd-5, rps-24, dnj-28, polh-1, ify-1, gcy-35, mdt-6, mog-4, klf-1, rgs-1, exos-8, top-2, metl-1, hrpu-2, ndc-80, lntl-1,
cap-1, ile-2, set-16, rpb-11, tyr-3, hda-6, atp-5, snr-1, cnk-1, tpp-2, rbbp-5, lmtr-3, rsp-8, thoc-5, pck-2, ears-2, unc-37, gfi-3, rps-20, ucr-2.2, unc-14, ceh-38, hex-3, atx-2, srh-89,
col-185, pqn-87, dhhc-4, cept-2, tub-2, dld-1, mom-1, rpl-37A, hrpk-1, gst-27, ran-5, gly-9, atf-6, rpsa-1, tre-1, cav-2, rpl-35, pola-1, hat-1, col-38, bath-42, mekk-3, cec-5, swp-1, atp-1,
arf-6, npp-3, tag-124, pinn-1, aakg-5, mdt-19, srd-44, rsp-2, ucr-2.1, mrg-1, pqn-70, sbt-1, spas-1, cutl-23, nhr-255, fubl-3, npp-8, ints-4, dnj-14, spe-48, nra-2, drap-1, pabp-2, mdf-1, ugt-20,
tag-266, ccch-3, pak-2, nhl-2, ctf-4, rpl-12, rom-4, dad-1, clec-104, lin-40, hmg-6, srh-2, ekl-6, tag-340, sms-3, attf-3, eif-3.C, pqn-51, asb-2, jtr-1, zipt-9, wwp-1, cnnm-2, ubql-1, gpap-1,
eas-1, vha-8, slrp-1, kvs-3, ztf-7, srh-16, otub-2, col-72, ech-2, algn-6, aat-3, rheb-1, pdi-6, nspc-17, chaf-2, lin-53, rbd-1
